# dIMP salvage

Organism: Mus musculus
Source: Gene Ontology annotations
Aspect: biological process
Evidence codes: TAS traceable author statement

Any process which produces a dIMP from derivatives of it, without de novo synthesis.

Genes annotated directly (1):
- Dguok (deoxyguanosine kinase): involved in, TAS PMID:12363036

Identifier: GO:0106385
Parent terms: is a purine deoxyribonucleoside monophosphate biosynthetic process; is a purine deoxyribonucleotide salvage
